Organism: Mus musculus
Source: Gene Ontology annotations
Aspect: biological process
Evidence codes: IC inferred by curator

Genes annotated directly (1):
- Psd3 (pleckstrin and Sec7 domain containing 3): acts upstream of or within, IC PMID:16707115

GO term: ARF protein signal transduction
An intracellular signaling cassette in which a small monomeric GTPase of the ARF subfamily relays a signal.
Identifier: GO:0032011
Parent terms: is a small GTPase-mediated signal transduction
